Organism: Drosophila melanogaster
Source: FlyBase phenotype annotations (phenotypic class, or the anatomical structure affected)

Genes whose perturbation gives this phenotype (1):
- mbt (mushroom bodies tiny): mbt<P1> (wandering third instar larval stage) PMID:30885947

Phenotype: photoreceptor R2 precursor cell
Immature neuron of the eye disc that will develop into a photoreceptor cell R2 of the adult eye. It forms during the first mitotic wave and is part of the ommatidial precursor cluster from the early stage.
Identifier: FBbt:00048004
Parent terms: is a eye photoreceptor precursor cell
